Organism: Mus musculus
Source: Alliance of Genome Resources curated wild-type expression
Aspect: anatomical structure

Genes expressed here (27):
- Ina (internexin neuronal intermediate filament protein, alpha): (TS28, RNA in situ) PMID:7720210
- Nkx1-2 (NK1 homeobox 2): (TS28, RNA in situ) PMID:10681422
- Stx12 (syntaxin 12): (TS26, immunohistochemistry) PMID:12172780; (TS23, immunohistochemistry) PMID:12172780; 1 more
- Clu (clusterin): (TS28, RNA in situ) PMID:18620027; (TS28, immunohistochemistry) PMID:18620027
- Plp1 (proteolipid protein (myelin) 1): (TS28, immunohistochemistry) PMID:12966208
- Chat (choline O-acetyltransferase): (TS28, RNA in situ) PMID:8922421; (TS27, immunohistochemistry) PMID:16691566
- Met (met proto-oncogene, receptor tyrosine kinase): (TS27, RNA in situ) PMID:23548689
- Cul5 (cullin 5): (TS27, knock-in reporter) PMID:30269386; (TS28, knock-in reporter) PMID:30269386
- Socs2 (suppressor of cytokine signaling 2): (TS28, RNA in situ) PMID:10867663; (TS27, RNA in situ) PMID:10867663
- Npy2r (neuropeptide Y receptor Y2): (TS28, RNA in situ) PMID:9722158
- Lingo1 (leucine rich repeat and Ig domain containing 1): (TS28, immunohistochemistry) PMID:18186492
- Phox2b (paired-like homeobox 2b): (TS27, immunohistochemistry) PMID:9374403
- Slc29a4 (solute carrier family 29 (nucleoside transporters), member 4): (TS28, immunohistochemistry) PMID:17408864
- Nefl (neurofilament, light polypeptide): (TS27, RNA in situ) PMID:7720210; (TS28, RNA in situ) PMID:7720210
- Hip1r (huntingtin interacting protein 1 related): (TS28, RNA in situ) PMID:24712472
- Nefm (neurofilament, medium polypeptide): (TS27, RNA in situ) PMID:7720210; (TS28, RNA in situ) PMID:7720210
- Atrnl1 (attractin like 1): (TS28, RNA in situ) PMID:14531729
- Tnk2 (tyrosine kinase, non-receptor, 2): (TS27, RNA in situ) PMID:16750431; (TS28, RNA in situ) PMID:16750431
- Tmcc1 (transmembrane and coiled coil domains 1): (TS22, RNA in situ) PMID:21345367
- Prmt8 (protein arginine N-methyltransferase 8): (TS28, immunohistochemistry) PMID:19576965
- Prss12 (serine protease 12 neurotrypsin (motopsin)): (TS28, RNA in situ) PMID:10095086
- Nefh (neurofilament, heavy polypeptide): (TS27, RNA in situ) PMID:7720210; (TS28, RNA in situ) PMID:7720210
- Sv2a (synaptic vesicle glycoprotein 2a): (TS27, immunohistochemistry) PMID:23937191; (TS28, immunohistochemistry) PMID:23937191
- Ntng1 (netrin G1): (TS27, RNA in situ) PMID:11804778
- Cntn6 (contactin 6): (TS28, RNA in situ) PMID:10717476; (TS27, RNA in situ) PMID:10717476
- Trmt1l (tRNA methyltransferase 1 like): (TS28, knock-in reporter) PMID:17198746
- Phox2a (paired-like homeobox 2a): (TS27, immunohistochemistry) PMID:9374403; (TS28, immunohistochemistry) PMID:8922421

Structure: dorsal motor nucleus of vagus nerve
Identifier: EMAPA:35291
Parent terms: is a brainstem nucleus; part of medulla oblongata
